Organism: Homo sapiens
Source: Harmonizome dataset HPO Gene-Disease Associations
Set type: phenotype
Association: gene-phenotype associations by mapping disease genes to disease phenotypes
Measurement: association by data aggregation

Genes (42):
- ABCC9 (ATP binding cassette subfamily C member 9)
- AGA (aspartylglucosaminidase)
- AKT1 (AKT serine/threonine kinase 1)
- ALMS1 (ALMS1 centrosome and basal body associated protein)
- AMER1 (APC membrane recruitment protein 1)
- ANKH (ANKH inorganic pyrophosphate transport regulator)
- CA2 (carbonic anhydrase 2)
- COL11A1 (collagen type XI alpha 1 chain)
- COL1A1 (collagen type I alpha 1 chain)
- COX4I2 (cytochrome c oxidase subunit 4I2)
- DLX3 (distal-less homeobox 3)
- FLNA (filamin A)
- GJA1 (gap junction protein alpha 1)
- GJB6 (gap junction protein beta 6)
- GNAS (GNAS complex locus)
- GNPTAB (N-acetylglucosamine-1-phosphate transferase subunits alpha and beta)
- GNPTG (N-acetylglucosamine-1-phosphate transferase subunit gamma)
- HHAT (hedgehog acyltransferase)
- IDUA (alpha-L-iduronidase)
- LEMD3 (LEM domain containing 3)
- LPIN2 (lipin 2)
- LRP4 (LDL receptor related protein 4)
- LRP5 (LDL receptor related protein 5)
- NOTCH2 (notch receptor 2)
- PHEX (phosphate regulating endopeptidase X-linked)
- PIK3CA (phosphatidylinositol-4,5-bisphosphate 3-kinase catalytic subunit alpha)
- PRKAR1A (protein kinase cAMP-dependent type I regulatory subunit alpha)
- PSMB8 (proteasome 20S subunit beta 8)
- PTDSS1 (phosphatidylserine synthase 1)
- PTEN (phosphatase and tensin homolog)
- PTH1R (parathyroid hormone 1 receptor)
- RPS6KA3 (ribosomal protein S6 kinase A3)
- RUNX2 (RUNX family transcription factor 2)
- SLC29A3 (solute carrier family 29 member 3)
- SMAD4 (SMAD family member 4)
- SOST (sclerostin)
- TBXAS1 (thromboxane A synthase 1)
- TGFB1 (transforming growth factor beta 1)
- TNFRSF11B (TNF receptor superfamily member 11b)
- TNFSF11 (TNF superfamily member 11)
- WAS (WASP actin nucleation promoting factor)
- WIPF1 (WAS/WASL interacting protein family member 1)

Gene set: hyperostosis
A bone remodeling disease that results in an abnormal growth of located_in bone. (Human Disease Ontology, DOID_205)
Link: http://compbio.charite.de/hpoweb/showterm?id=HP:0100774
